Organism: Danio rerio
Source: Alliance of Genome Resources disease annotations
Evidence codes: IEA electronic annotation

Associated genes (1):
- slc39a7 (solute carrier family 39 member 7): implicated via orthology, IEA based on SLC39A7 (Hsa)

Disease: agammaglobulinemia 9
An agammaglobulinemia that is characterized by recurrent bacterial infections associated with agammaglobulinemia and absence of circulating B cells and that has material basis in homozygous or compound heterozygous mutation in the SLC39A7 gene on chromosome 6p21.
Identifier: DOID:0081141
Synonyms: Agammaglobulinemia 9, Autosomal Recessive; agammaglobulinemia, autosomal recessive, due to SLC39A7 defect; AGM9; SLC39A7-RELATED CONDITION
Parent terms: is a autosomal recessive disease; is a agammaglobulinemia
